Organism: Homo sapiens
Source: Harmonizome dataset dbGAP Gene-Trait Associations
Set type: trait
Association: gene-trait associations curated from genetic association studies
Measurement: genetic association by data aggregation from genome-wide association and other genetic association studies

Genes (36):
- MAP3K15 (mitogen-activated protein kinase kinase kinase 15)
- SASH1 (SAM and SH3 domain containing 1)
- CARS1 (cysteinyl-tRNA synthetase 1)
- LIMK2 (LIM domain kinase 2)
- CHN2 (chimerin 2)
- ELMO1 (engulfment and cell motility 1)
- TSBP1 (testis expressed basic protein 1)
- SMYD3 (SET and MYND domain containing 3)
- PDE5A (phosphodiesterase 5A)
- ABCC4 (ATP binding cassette subfamily C member 4 (PEL blood group))
- PRRC2A (proline rich coiled-coil 2A)
- RETREG1 (reticulophagy regulator 1)
- TEX29 (testis expressed 29)
- ZNF622 (zinc finger protein 622)
- MARCHF11 (membrane associated ring-CH-type finger 11)
- WSCD1 (WSC domain sialate O sulfotransferase 1)
- DNAH11 (dynein axonemal heavy chain 11)
- NTN1 (netrin 1)
- FGF12 (fibroblast growth factor 12)
- MAP3K5 (mitogen-activated protein kinase kinase kinase 5)
- MYO5B (myosin VB)
- TMEM63C (transmembrane protein 63C)
- NRXN1 (neurexin 1)
- RNF17 (ring finger protein 17)
- ZNF202 (zinc finger protein 202)
- GAP43 (growth associated protein 43)
- KCNMA1 (potassium calcium-activated channel subfamily M alpha 1)
- NRXN3 (neurexin 3)
- NEGR1 (neuronal growth regulator 1)
- GK6P (glycerol kinase 6 pseudogene)
- FABP2 (fatty acid binding protein 2)
- PEX7 (peroxisomal biogenesis factor 7)
- CERS6 (ceramide synthase 6)
- PKD1L2 (polycystin 1 like 2 (gene/pseudogene))
- MS4A4A (membrane spanning 4-domains A4A)
- KRT2 (keratin 2)

Gene list: Diabetic Nephropathies
